Organism: Homo sapiens
Source: Enrichr library ARCHS4 TFs Coexp
Set type: genes whose expression correlates most with the named gene across public RNA-seq samples
Resource: http://amp.pharm.mssm.edu/archs4

Genes (299):
LRRC37A4P PCNT TTLL7 PURA MED13 ATP8A1 WASH5P PCLO MKLN1 BPTF SIK3 ANKRD44 KMT2A CDK13 FRK SECISBP2L PRUNE2 TRIP12 RALGAPA1 VPS13C HAPSTR1 DOCK3 UBR3 SYNE2 MYCBP2
USF3 SMARCA2 CLN5 RP11-274B21.1 RNF169 DOP1A XRN1 POGZ DENND4C TMEM14EP NSD3 FOXK1 VPS13A BRWD1 LRRC37A2 SULT1B1 ARHGEF12 ERC1 NFAT5 ZFYVE26 ZNF382 LPP INTU RALGAPB BLTP1
AKT3 ANKRD36 REV3L HERC2 PHF3 NIPBL MYO5A DDX6 ATM KANSL1 ZNF37BP JMJD1C DICER1 DNM1P47 RPL39P26 PLCB1 B4GALNT2 AKAP13 MGA MARF1 PCNX1 CFAP69 PDE4DIP GPATCH2L SMG1
NR2C2 PATJ USP34 GPR75 SZT2 HELZ LRBA SEC14L1P1 MIPOL1 BRAF KMT2D ASTN2 VPS13B CREBBP SRRM2 YTHDC2 MICAL3 SMG1P3 TRIO PEAK1 STARD9 MBD5 SCAF11 DMXL2 RP11-124L9.2
NOTCH2NLA ERBIN DYRK1A DDHD1 BMPR2 ZZEF1 ROCK2 STRN UBR2 MDM4 ATP11B TAOK1 ADAM32 KAT6A SLMAP WDFY3 UBR4 KIF1B ZNF407 SPEN MTRNR2L8 OGA SYNE1 SETX CEP350
CACNA1E DENND4A USP24 LMTK2 YLPM1 UBR5 ARFGEF1 CLASP1 KMT2C LONRF2 HELB AGO3 BDP1 MYSM1 DOCK9 ZNF804B FAM228B HIVEP1 ANK2 WDPCP TMOD2 AHNAK HERC1 TANC2 ZBED6
GOLGA4 RLIM ZNF91 PPP1R13B SMG1P1 PIKFYVE FAM13B AFF1 RANBP2 ZNF609 N4BP2L2 MPV17L FRY CDK12 GATAD2B HUWE1 RALGAPA2 GOLGB1 MRTFB KCND2 EP300 PDZD2 WNK1 MED13L CPLANE1
RASEF AP000769.1 HECTD1 AKAP9 ZNF483 APC CCDC125 ODF2L LNPEP SOS2 MTCL2 RORA ZNF704 SPG11 MTRNR2L1 POLR2J3 OGT TRPM7 GUCY1A2 ARHGAP21 WDR7 PHC3 SETD5 ARHGAP5 ANKRD12
ZNF37A HIVEP2 ZBTB37 ARID1B LYST CDKL5 MACF1 PSD3 BIRC6 GPCPD1 PLCG2 FAM241A RP11-611L7.2 AAK1 CDR1 KLHL24 ARAP2 SORBS1 MYO9A MAP3K2 NCOR1 UBN2 SARM1 ATG2B DST
RASGRF2 NOPCHAP1 AFF4 ADAMTSL3 ZC3H11A MON2 SPTAN1 NPIPB5 RPAP2 CACNA1C BTAF1 UNC80 DMXL1 AKAP11 UTRN ZNF264 CHD2 RBM33 CAMSAP2 TIGD1 NSD1 FSIP2 MIA3 SMAD2 PRR14L
MTRNR2L12 RAPGEF5 FAM168A ARHGAP26 RP11-274J7.3 ELK4 ARHGAP35 ANKHD1 BLOC1S6 KCNB1 CFLAR DGKH KIAA1328 ALMS1 NUMA1 DIP2B KALRN ITPR2 DDX17 MTRNR2L6 ATP9B ATXN7 CYP46A1 ZNF562 ANKRD17
SETD2 ZNF736 NUFIP2 TASOR2 NEDD4 GRIN2B DYNC1H1 HECTD4 SFT2D2 PRRC2C ARHGAP32 NCOA2 CEP192 TRRAP SPTBN1 MORC4 ASXL2 SECISBP2 USP47 CLIP1 RICTOR PIK3R1 PRDM2 FRYL

Set: ASH1L human tf ARCHS4 coexpression
